# Macrolide transmembrane transporter complex

Organism: Homo sapiens
Source: Enrichr library Jensen COMPARTMENTS
Set type: proteins located in a subcellular compartment
Resource: http://compartments.jensenlab.org/

Genes (29):
A4GALT, ACR, AGFG1, APEH, ATRX, BSN, CD248, CHD7, CTNNBL1, CUL4B, DCXR, EEF1A2, KCNF1, KCNG1, MRTFA, MTFMT, NOC2L, NPL, OPRM1, PDF, RARA, SEMG1, SPI1, STH, TCOF1,
TRI-AAT9, VDAC1, VIM, ZSWIM2
